Cell type: Purkinje cell, Undefined
Species: Homo sapiens
Database: CellMarker 2.0
Cell Ontology: CL:0000121
Tissue: Undefined
Condition: normal

Marker genes (30):
- ABAT (4-aminobutyrate aminotransferase): reported as GABAT; company (PMID )
- ATP2B2 (ATPase plasma membrane Ca2+ transporting 2): reported as PMCA2; company (PMID )
- Calbindin: company (PMID )
- Calmodulin-dependent phosphodiesterase: company (PMID )
- CAR8: company (PMID )
- Cerebellin: company (PMID )
- cGMP-dependent protein kinase: company (PMID )
- clusterin: company (PMID )
- ENPP1 (ectonucleotide pyrophosphatase/phosphodiesterase 1): reported as PCA1; company (PMID )
- GAD67: company (PMID )
- Glial fibrillary acidic protein: company (PMID )
- HDAC6 (histone deacetylase 6): company (PMID )
- HFB-16: company (PMID )
- ITPR1 (inositol 1,4,5-trisphosphate receptor type 1): reported as IP3R; company (PMID )
- MAP-120: company (PMID )
- Myelin basic protein: company (PMID )
- Myelin protein zero: company (PMID )
- NMDA-NR1: company (PMID )
- Olfactory marker protein: company (PMID )
- PCAT2 (prostate cancer associated transcript 2): company (PMID )
- PCPP260: company (PMID )
- PDE1B (phosphodiesterase 1B): company (PMID )
- PDE5A (phosphodiesterase 5A): reported as PDE5; company (PMID )
- PDE9A (phosphodiesterase 9A): company (PMID )
- PEP19: company (PMID )
- PMCA: company (PMID )
- S100A1 (S100 calcium binding protein A1): company (PMID )
- SERCA: company (PMID )
- Spot 35 protein: company (PMID )
- Zebrin II: company (PMID )
